tricarboxylic acid cycle enzyme complex
Homo sapiens, Harmonizome dataset COMPARTMENTS Text-mining Protein Localization Evidence Scores

Any of the heteromeric enzymes that act in the TCA cycle. (Gene Ontology, GO_0045239)

Set type: cellular component
Association: protein-cellular component associations from automated text-mining of biomedical literature
Measurement: association by text-mining

Genes (124):
OGDH DLST MDH1 MDH2 ACO2 IDH2 DLD DHTKD1 CS FH IDH3B PDHX SDHAF3 ALDH5A1 IDH3G IDH3A PFKM TKT DLAT SDHB TFEC GOT1 HK1 SDHA KYAT1
SDHC PDK2 SDHD GCDH GOT2 PKLR NME3 PKM NME4 SOD2 LDHA SLC19A3 SUCLA2 PDP2 NME2 PIPOX DECR1 HMGCL SIAE GSR MMD HSPD1 ETFB ASPN AADAT
SLC19A2 ACO1 IDH1 PC G6PD HADH TAS1R1 LSM14A NARS1 ETF1 DHX9 STAP2 MIPEP GLS KLK15 DCTD MAOB UMPS OXCT1 CCL15 GLS2 MAT2A COX8A GLUL INF2
SIAH2 CRAT YBX3 MAT1A RAPH1 BRD3 WDFY2 GPX5 GAPDH POLG2 GPX4 NADK SUCLG1 CAT HSP90AB1 GPX1 SLC25A19 AARS1 SNX9 NDUFA1 PGAM2 AKR1A1 TPM2 APOE SLC25A4
RRM2B SUCLG2 MPV17 DGUOK TYMP TWNK GRP POLG SP100 FGF2 PRODH LBR PDHA1 DCX PDP1 ELANE BDH1 LDHAL6A ACAT1 BCKDHB PTH BCKDHA PRSS3 NHERF2
